Organism: Arabidopsis thaliana
Source: AGRIS AtRegNet

Confirmed direct targets, PMID 25533953 (1):
- AT4G28370 (RING/U-box superfamily protein)

Transcription factor: AT5G28040
